Organism: Homo sapiens
Source: MSigDB 2026.2.Hs, GO cellular component

Members (20):
- LUC7L (LUC7 like)
- LUC7L2 (LUC7 like 2, pre-mRNA splicing factor)
- LUC7L3 (LUC7 like 3 pre-mRNA splicing factor)
- PRPF39 (pre-mRNA processing factor 39)
- PRPF40A (pre-mRNA processing factor 40A)
- PRPF40B (pre-mRNA processing factor 40B)
- SNRNP70 (small nuclear ribonucleoprotein U1 subunit 70)
- SNRPA (small nuclear ribonucleoprotein polypeptide A)
- SNRPB (small nuclear ribonucleoprotein polypeptides B and B1)
- SNRPB2 (small nuclear ribonucleoprotein polypeptide B2)
- SNRPC (small nuclear ribonucleoprotein polypeptide C)
- SNRPD1 (small nuclear ribonucleoprotein D1 polypeptide)
- SNRPD2 (small nuclear ribonucleoprotein D2 polypeptide)
- SNRPD3 (small nuclear ribonucleoprotein D3 polypeptide)
- SNRPE (small nuclear ribonucleoprotein polypeptide E)
- SNRPF (small nuclear ribonucleoprotein polypeptide F)
- SNRPG (small nuclear ribonucleoprotein polypeptide G)
- SNRPGP15 (small nuclear ribonucleoprotein polypeptide G pseudogene 15)
- SNRPN (small nuclear ribonucleoprotein polypeptide N)
- WEE2-AS1 (WEE2 antisense RNA 1)

Gene list: GOCC_U1_SNRNP
U1 snRNP
Exact source: GO:0005685
